RNA nuclease activity
Canis lupus familiaris, Gene Ontology annotations

Catalysis of the cleavage of phosphodiester bonds in chains of RNA.

Identifier: GO:0004540
Synonyms: ribonuclease activity
Parent terms: is a nuclease activity; is a catalytic activity, acting on RNA
Child terms with annotated genes: RNA endonuclease activity (59); RNA exonuclease activity (32); tRNA-specific ribonuclease activity (18); double-stranded RNA-specific ribonuclease activity (3)
Aspect: molecular function
Evidence codes: IBA biological aspect of ancestor; IEA electronic annotation

Genes annotated directly (4):
- LOC475395 (ribonuclease pancreatic-like): enables, IBA; IEA
- RNASE4 (ribonuclease, RNase A family, 4): enables, IBA; IEA
- RNASEL (ribonuclease L): enables, IEA; IBA
- N4BP1 (NEDD4 binding protein 1): enables, IBA; IEA

Genes annotated directly: enables, IEA (9):
- A0A8I3S3K3
- SAMHD1 (SAM and HD domain containing deoxynucleoside triphosphate triphosphohydrolase 1)
- DIS3L2 (DIS3 like 3'-5' exoribonuclease 2)
- DIS3 (DIS3 homolog, exosome endoribonuclease and 3'-5' exoribonuclease)
- MARF1 (meiosis regulator and mRNA stability factor 1)
- ERN1 (endoplasmic reticulum to nucleus signaling 1)
- ERN2 (endoplasmic reticulum to nucleus signaling 2)
- ENDOU (endonuclease, poly(U) specific)
- DIS3L (DIS3 like exosome 3'-5' exoribonuclease)

Shown not to apply (4):
- LOC102157181 (uncharacterized LOC102157181): enables, IBA
- RNASE12 (ribonuclease A family member 12 (inactive)): enables, IBA
- RNASE13 (ribonuclease A family member 13 (inactive)): enables, IBA
- RNASE9 (ribonuclease A family member 9 (inactive)): enables, IBA

Further genes annotated to more specific terms (84):
- PIWIL1 (piwi like RNA-mediated gene silencing 1)
- POLRMT (RNA polymerase mitochondrial)
- CNOT6L (CCR4-NOT transcription complex subunit 6 like)
- CPSF3 (cleavage and polyadenylation specific factor 3)
- SLFN14 (schlafen family member 14)
- CNOT1 (CCR4-NOT transcription complex subunit 1)
- LOC486307 (piwi-like protein 1)
- ZC3H12B (zinc finger CCCH-type containing 12B)
- RNASET2 (ribonuclease T2)
- LACTB2 (lactamase beta 2)
- ISG20L2 (interferon stimulated exonuclease gene 20 like 2)
- USB1 (U6 snRNA biogenesis phosphodiesterase 1)
- PIWIL2 (piwi like RNA-mediated gene silencing 2)
- FEN1 (flap structure-specific endonuclease 1)
- ISG20 (interferon stimulated exonuclease gene 20)
- REXO2 (RNA exonuclease 2)
- SUPV3L1 (Suv3 like RNA helicase)
- ANKZF1 (ankyrin repeat and zinc finger peptidyl tRNA hydrolase 1)
- ERI3 (ERI1 exoribonuclease family member 3)
- DICER1 (dicer 1, ribonuclease III)
- XRN1 (5'-3' exoribonuclease 1)
- KHNYN (KH and NYN domain containing)
- PNPT1 (polyribonucleotide nucleotidyltransferase 1)
- RPP40 (ribonuclease P/MRP subunit p40)
- TSEN34 (tRNA splicing endonuclease subunit 34)
- TSEN2 (tRNA splicing endonuclease subunit 2)
- TOE1 (target of EGR1, exonuclease)
- SWT1 (SWT1 RNA endoribonuclease homolog)
- ZC3H12D (zinc finger CCCH-type containing 12D)
- Canis lupus familiaris (dog) Nuclear RNase P (ENSCAFG00000027680.3, ENSCAFG00030012940.1, ENSCAFG00040020451.1, ENSCAFG00845026457.1)
- ANGEL1 (angel homolog 1)
- RPP30 (ribonuclease P/MRP subunit p30)
- PARN (poly(A)-specific ribonuclease)
- INTS11 (integrator complex subunit 11)
- PDE12 (phosphodiesterase 12)
- MBLAC1 (metallo-beta-lactamase domain containing 1)
- PRORP (protein only RNase P catalytic subunit)
- MRPL44 (mitochondrial ribosomal protein L44)
- DROSHA (drosha ribonuclease III)
- CNOT7 (CCR4-NOT transcription complex subunit 7)
- RPP25 (ribonuclease P and MRP subunit p25)
- ENDOG (endonuclease G)
- RPPH1 (ribonuclease P RNA component H1)
- ANGEL2 (angel homolog 2)
- POP5 (POP5 homolog, ribonuclease P/MRP subunit)
- Canis lupus familiaris (dog) Nuclear RNase P (ENSCAFG00000047221.2, ENSCAFG00030006601.1, ENSCAFG00040020513.1, ENSCAFG00845009468.1)
- CNOT8 (CCR4-NOT transcription complex subunit 8)
- DBR1 (debranching RNA lariats 1)
- Canis lupus familiaris (dog) Nuclear RNase P (ENSCAFG00000051571.1, ENSCAFG00030008943.1, ENSCAFG00040008957.1, ENSCAFG00845021682.1)
- NOCT (nocturnin)
- RCL1 (RNA terminal phosphate cyclase like 1)
- RNASEH2A (ribonuclease H2 subunit A)
- RNASEH1 (ribonuclease H1)
- ELAC1 (elaC ribonuclease Z 1)
- Canis lupus familiaris (dog) Nuclear RNase P (ENSCAFG00000028119.2, ENSCAFG00030001406.1, ENSCAFG00040000415.1, ENSCAFG00845018452.1)
- RPP38 (ribonuclease P/MRP subunit p38)
- PNLDC1 (PARN like ribonuclease domain containing exonuclease 1)
- NOB1 (NIN1 (RPN12) binding protein 1 homolog)
- NYNRIN (NYN domain and retroviral integrase containing)
- ZC3H12C (zinc finger CCCH-type containing 12C)
- EXD2 (exonuclease 3'-5' domain containing 2)
- POP7 (POP7 homolog, ribonuclease P/MRP subunit)
- XRN2 (5'-3' exoribonuclease 2)
- EXOG (exo/endonuclease G)
- PLD6 (phospholipase D family member 6)
- LAS1L (LAS1 like ribosome biogenesis factor)
- RNase_MRP
- PAN2 (poly(A) specific ribonuclease subunit PAN2)
- Canis lupus familiaris (dog) Nuclear RNase P (ENSCAFG00000027967.2, ENSCAFG00845008932.1)
- ENDOV (endonuclease V)
- ERI1 (exoribonuclease 1)
- PLD3 (phospholipase D family member 3)
- AGO2 (argonaute RISC catalytic component 2)
- ELAC2 (elaC ribonuclease Z 2)
- EXOSC10 (exosome component 10)
- CNOT6 (CCR4-NOT transcription complex subunit 6)
- ERI2 (ERI1 exoribonuclease family member 2)
- SND1 (staphylococcal nuclease and tudor domain containing 1)
- RNASEK (ribonuclease K)
- ZC3H12A (zinc finger CCCH-type containing 12A)
- PIWIL4 (piwi like RNA-mediated gene silencing 4)
- TSNAX (translin associated factor X)
- POP1 (POP1 homolog, ribonuclease P/MRP subunit)
- NUDT16 (nudix hydrolase 16)
